microRNA set: serine-type endopeptidase activity (GO:0004252)
Species: Rattus norvegicus
Database: miEAA, GO Annotations indirect mature

microRNAs (6):
rno-miR-125a-5p, rno-miR-132-3p, rno-miR-290, rno-miR-29b-3p, rno-miR-338-3p, rno-miR-664-3p
